Set: disease (part 2 of 2)
Species: Homo sapiens
Database: Harmonizome dataset DISEASES Experimental Gene-Disease Association Evidence Scores
Description: A disease is a disposition that describes states of disease associated with a particular sample and/or organism. (Experimental Factor Ontology, EFO_0000408)
Set type: disease
Association: gene-disease associations by integrating evidence from experimental studies
Measurement: genetic association by data aggregation from genome-wide association and other genetic association studies

Genes, continued:
ARHGAP10, FRK, LAMA3, SH3BP4, TMEM44, NEBL, GRID1, CCNL1, SLC71A1, SPATA13, IBSP, FGF1, PTHLH, FBXL20, UGDH, AKR1B1, SERPINA6, MTPAP, RPL3, BICRA, TSKU, ATP2C2, RAD21L1, GLYATL3, FNDC1,
ZWINT, IFI16, TSHR, MAP3K2, ZNF568, SGCD, TXNDC16, CLEC16A, LUZP2, CYRIA, KCNE4, PCDH8, LY6G6F, ADAD2, KCNMB3, DCDC2, PDZD2, ATP8A2, BACE1, ISG20, ADGRE1, SPOCK2, MBNL2, BAX, DIPK1A,
BTRC, BLACE, RAI14, SCAMP3, CYLC2, POMGNT2, CLDN11, B3GAT2, TMEM163, KYAT3, AZIN1, C4orf36, IL15, CYP4F22, WFDC2, CNKSR3, ZNF248, SPATS2L, FUT4, RP1, CHRDL1, STN1, FARS2, TOP2B, SCN8A,
CLEC14A, LRRIQ4, EHBP1L1, RFPL3, VEPH1, PPY2P, NXPH2, SOX6, RYR3, DNM2, PRKAG2, PPP2R5E, TMEM232, PIWIL4, IDE, PROM1, DOK6, TMEM47, ITGA1, SLC36A4, ENTPD6, DAG1, PLA2G6, NKAIN2, WNT3,
NGLY1, LMX1A, ADAM19, KCNA3, ADGRL2, SIPA1L2, INSL4, EFCAB14, SLC25A31, PGPEP1, ANAPC4, MYH7B, CEP128, DDA1, OSTM1, CTSB, CTSF, FERMT3, AGAP1, EPHA5, SLC4A4, ZNF276, ANTXR2, SPRED2, MAD2L2,
SLC31A2, ZFP90, PCM1, PVR, LOC646938, PRAG1, PRIM2, RPS26, SNAPC4, COX6A1, SNURF, ZFPM2, NEGR1, BAIAP2L1, MTIF3, GLT1D1, RARB, MCM8, BPI, DDHD1, GCOM1, STAMBPL1, IFI44, RETNLB, NAALADL2,
GATAD2A, GRK5, DAPK1, WHR1, TOMM40, EPB41L4A, CTLA4, MAN2A2, STT3A, BTN2A1, BIN1, EDIL3, APOE, SKAP1, MPZL1, MIA3, B4GALT4, TAF7, TBC1D21, LRRFIP2, H3C10, ARHGEF2, TXNL4A, VTCN1, PTBP2,
TAFA1, SPTLC3, PARP15, PRIMA1, LRRC31, CYP7B1, CDC25B, LYZL4, TTC34, TGM5, ATP6V1C1, MMP12, KRT8P12, ZNF165, CLN8, FLNB, OR1G1, DDAH1, XPO1, ADAMTS19, PIEZO2, GRM5, ENG, COL25A1, MS4A6A,
MAP3K9, SLCO6A1, RNASE9, CMSS1, SGCZ, DGKH, STAP1, EPHB1, ZNF804A, TMEM132C, SLC22A7, WDR86, PLXNA4, ATP2A1, NRXN1, GALR1, BMP3, NALF1, ATP8B4, CRIP3, TTLL7, MCC, ADAMTS20, CUBN, ARRDC4,
COX18, G2E3, WDR59, CACNB3, OR13C8, SLC2A13, PDE3A, BIRC3, FMN1, VPS8, ARHGEF10, LBH, EML6, HLA-DPB2, RSPO2, OLFM1, ASB14, COL8A1, DLD, CSMD2, PJA2, PRKAB2, CMYA5, MARCHF4, CDKN2B,
EPC2, CCDC60, PZP, QPCTL, ZNF462, FILIP1L, ATXN7L1, PRICKLE1, CDH6, NR3C2, IL11RA, TGFBR3, SLCO3A1, PLEKHG1, EIF2B5, PCLO, TANC1, ZNF98, ZNF433, GNAI3, PRB2, RHOXF1, PTPRG, TLE4, DMTF1,
CHODL, ANXA11, MEOX2, NR1I3, MSX1, ZNF639, PRKCZ, SYK, B4GALT6, PHKA2, DTX1, NSF, UBXN4, SSBP2, PDE1C, CGNL1, CNOT1, IRAG1, GABARAPL3, CTNNBL1, UTS2, SAA2, AP3B2, ITPR2, RESF1,
PRKRIP1, ASZ1, FRMD4A, KCND3, TSPAN7, XKR6, RAB32, SHROOM3, SEM1, RGMB, RGMA, CYP2C8, CCDC134, RD3, RHCE, ACTA2, MGAT4A, ZIC2, RNF144B, POLG2, NTM, ROPN1L, USP4, TNFRSF11A, DDC,
STAT4, SNHG32, SLC7A10, GCNT1, BTG1, SCHIP1, MTARC1, TTC27, SORBS2, MAP1A, MAP1B, ANKRD19P, BOC, ANKS1B, ADAM18, SKA1, MPHOSPH6, ADCY8, FAIM2, FOXF1, KLHL13, LINC01551, KCTD12, CEP43, DCC,
KCNMB3P1, CEP120, RGS2, NCOA3, ZNF490, HNRNPA3, LIAS, JARID2, FXR1, INTS10, NT5DC1, ABCB5, PTPN21, KDM2B, RELN, PTH2R, PDZRN4, BMS1, IMMP2L, PPP1R14C, AEBP2, MROH8, KCNT2, NEDD9, LMOD3,
CDH18, HNRNPC, TAC1, PRM1, SLC4A1AP, BPIFB1, WDR49, TLL2, IL21R, PRKD1, JAKMIP1, PTGES3, NOX5, GCH1, CNKSR1, SCFD2, KIF6, AP3M2, LAPTM4A, DARS1, UBL3, AMIGO2, ZBP1, EDN3, PREX2,
PREX1, PLAA, ZNF706, CUEDC1, RFPL1, RFX2, MRGPRE, CLC, ASAP1, ARHGAP22, KCNK2, CUX1, PALM2AKAP2, TMEM108, STAT6, SPMIP10, FOXP1, FBXO38, NDFIP2, CAV3, HS3ST5, DYTN, DELEC1, ZKSCAN8, AJAP1,
TMEM182, SLFN12L, KANK1, FAM120B, DTX2P1-UPK3BP1-PMS2P11, SLC24A3, CDH2, SCPEP1, SLITRK1, USP34, FSTL5, FLG2, CYP20A1, TRPM7, KCNH5, PRKAR1A, CHAF1B, NDFIP1, EVC, PTPN4, AGBL3, SYNRG, SLCO1C1, PDE10A, KIF18A,
GRIK5, TBXAS1, VPS37A, ANXA9, SASS6, HUNK, TCN1, SAYSD1, JMJD1C, EPS15, KIF11, WDR27, CTDSPL, GPD2, TBL2, PDE8B, STK32A, RDH10, ADAMTS12, RHOU, RASGRF1, PVALB, PPP4R2, MARVELD3, DGKZ,
DGKQ, NPY, ANK2, DNAH11, RYR2, SLC10A2, TENM1, NCR2, ITIH3, MPP7, SPACA1, LGALS2, PTGS2, SLC39A11, AFF1, SLC44A5, LRRC69, LONRF2, TUSC3, DRGX, YY1, CWC15, ATP8B3, CPSF2, MAD1L1,
DNAJB11, SGO1, OCM2, MTA3, LOC399716, PERP, TMEM72, TDRD9, ZNF518B, BHLHE40, OXTR, SLCO4C1, LINC00208, CA8, YWHAZ, DIRAS2, TNFSF18, SLC30A1, SH3BGRL2, BCL7B, CSMD1, SLC16A7, TTN, CALN1, CCL2,
EPC1, CXorf66, IL5RA, RWDD3, AKT3, DPEP1, EYS, ELMO1, LMAN2L, ATE1, BTD, VEZT, CCN4, SLC46A3, SCG3, AKAP13, TP73, TNRC6C, CDH9, AGTR2, ABCC4, PTMA, DNM1, PLEKHG5, HRH2,
TMEM212, MAMSTR, ZNF326, MBL2, AKAP9, UCK2, LINC02914, SMPDL3B, PKNOX2, FOXD3, NKX2-6, CLDN1, IRF1, IRF6, GAS2, KAT14, TPTE, LEF1, UBL4B, TMEM38B, COG6, LZTS1, SLC12A2, ORC1, ALG10B,
HIVEP1, FRY, SHC4, PHTF2, GPR83, DPY19L3, ASIC2, BEST3, DLK1, CNTN5, UBE2E2, TRMT13, MYB, TMEM170A, GPM6A, MAGI1, SCAMP1, TSPAN8, ZNF385D, RAB38, PELI1, ZNF608, TEDDM1, ADD2, FMO1,
TSEN2, ZNF221, KCNQ1, PLEKHA8, BAGE2, CADM2, CEP85L, CLDN15, MRTFA, USP2, PDE4D, NFIB, ITGAL, CHMP7, GOLGA8B, FHOD3, SLC18A1, IFT88, SYT6, PCSK2, PCDH20, SPATA31B1P, WWOX, ADGRL3, ROS1,
ADIPOR2, SLC25A36, LRAT, RFPL4A, CAB39, OCA2, AOAH, PLAC9, USP15, RETN, TSPYL4, B4GALNT1, HACE1, ANKRD50, EPHA4, TG, LINC02901, ITGB8, SPEF2, HERC2, HK2, CEP112, ADARB1, LIN7C, SNED1,
IL1A, IL11, ISL1, ZNF423, GARNL3, LMOD1, TNFRSF21, SLC29A3, ITSN2, EEA1, HAVCR1, TNP2, RPL5, KLF7, CYP1A2, OTUD7A, DNM1P46, CTNNA2, RBFOX1, NSUN2, PLSCR5, ALPK1, CUX2, GPATCH2L, ACBD3,
STAB2, LRRC32, HS3ST1, FEZF2, CPM, C3orf70, CNBD2, FAM174B, PRSS55, CDON, MCTP2, RUFY1, ACSM1, RAP1GAP2, MYL12B, TMPO, ACKR3, PAQR5, MT1A, MMP2, TMX3, ALDH2, TRPM3, TAFA3, PDGFD,
FTMT, ABCD1, FOXO6, NCKAP5, EIF3F, CHCHD2P9, ZPLD1, ANXA1, STAG3L4, SLC38A11, NTNG2, DNAH9, STOML3, LPP, RPUSD4, SNX10, PDE8A, STK32B, TET3, ADAMTS16, ALDH1A2, HOXB1, HRK, PFKFB3, PPP4R4,
NTMT1, SLC27A1, FGF4, DGKB, EXOC2, DCLRE1C, GAD1, HFM1, RPH3A, CLVS2, INTS4, IKZF1, PBX1, MYO1H, BMP7, ACOT12, TBC1D5, DAXX, LINC02694, KHDRBS2, LEMD2, TMEM121, ZNF691, SHF, NUDCD1,
PCDH7, GFPT2, TSC22D1, POSTN, PTGFR, ARHGEF10L, MOAP1, VAMP1, GPR20, NUGGC, FOLH1B, CIITA, CACNA1D, OSBPL6, GJB2, MARCHF5, DUSP14, VPS18, CNTNAP5, CRACDL, OR2B6, MIR4315-2, CD200R1L, KALRN, PTMAP5,
TNRC6B, PGBD1, RBM19, SELPLG, ELF4, SIX3, LRFN5, PIGN, FRMD6, ZDHHC14, NFIL3, AP1B1, MIER2, TENT4A, PPP2R5C, PCDHA1, TLE1, PDE9A, ERI1, UTP20, PAK1, CATSPER3, SIN3A, LRIT3, HAPLN1,
PRKCQ, TFEB, MYH13, SLC45A3, DMXL1, SLC9A9, PLCB1, PLCB2, OAF, RSL24D1, CASKIN2, SAMD13, THSD7B, RBMS3, BEST1, LTA, MKLN1, BMPR2, HS2ST1, PKHD1, PPP2R2C, PPP2R2B, CYLC1, VAT1L, TAPBP,
HUS1, FMO4, DPP6, GOT2, SPRY2, CAPN7, NFASC, ARID1B, CPS1, BET1L, CPEB1, OPA3, PHACTR2, CCDC178, PDK1, VPS13B, PPP3CA, UNC5B, AHRR, ADCY2, MEIS2, ABLIM1, EFCAB11, CRCP, GPC1,
GPC6, ANKDD1B, TRIM2, TRIM5, TRPT1, STIP1, NCOA1, SCN1A, TMTC2, DMRT1, LRRC7, FAM91A1, PLCL1, FGR, USP36, MSRA, SPRED1, PDZRN3, MTUS2, IFRD1, FZD10, DOCK2, SEC14L5, NEDD1, DENND2A,
RPS29, TMEFF2, HTR1F, OS9, SPATA6, OLFML3, BRWD1, BPIFB4, ACO1, RMP64, DCLK3, CLRN3, UHRF2, PRSS3, PAWR, COL21A1, KLHL8, ULK2, TNR, HSD17B12, DKK3, KIAA1549L, STT3B, APP, PUM3,
CSNK1G3, ARHGAP25, ACOXL, INSC, HS3ST3A1, GNG4, NAV2, BPIFA3, DNAI4, TRIM22, IL1RAP, FZD1, LRRFIP1, LPAR3, SHLD1, ADGRF3, SLITRK3, TSN, CDC42SE2, SLC8A3, LIMK2, KCNH8, EVI5L, CCNY, CCNH,
LRIG3, RNF149, FAF1, LINC00588, MMP15, CIMIP1, KLHL26, IL17D, NLRP11, TRIM71, PSAT1, MMADHC, ABRA, EYA2, RASGRF2, NRSN1, ST8SIA1, XYLB, ALDH8A1, ARID5A, ITPRIPL2, TENM4, DSCAM, FBN2, TBXT,
CLCN4, SLC39A10, ZFP36L1, CDK17, MMP24, MFAP3L, STX2, TJP2, OR5AR1, CAMK1D, MAPK6P1, KIF20B, MDFIC, HAS3, ANKRD12, MKX, SLC39A1, PRMT2IP, ALPK2, TAL2, TNC, NOL4, PRL, DSG3, CCBE1,
MARCHF6, KATNAL1, VSTM2A, CPT1C, DEUP1, SCARB2, LAMC2, PPFIA2, ZNF665, UGT1A3, FIRRM, CRBN, PRR23E, CROCC, PPARGC1A, EGFL6, CELF5, ADCK1, SCG2, FMNL2, PARP8, NCALD, SMARCAD1, CAMK4, CADPS,
ATP6V1B2, DUSP29, GRXCR1, SNRPF, DNAI1, KLHL36, GDA, PTPRM, ZNF280B, KIT, CCR6, OR6C3, BICD1, ZBTB10, GAS1, ANXA13, MSX2, AMPH, MEX3B, PRKCB, TBL1XR1, AKR1E2, DRAXIN, NAA30, CFAP45,
CFAP43, COG2, OSCP1, STK24, KDM4A, CRACR2A, CACNG4, C9, ZNF124, MYOCD, MYO18B, IL16, GPM6B, GATA4, CNOT10, KCND2, MAGI3, SELL, TNIK, TTR, TRIM38, ANO3, SLC1A7, RSPH4A, CNIH3,
CNIH4, ELOVL5, SEMA4F, ZNF229, C1GALT1, ST6GALNAC3, ITGA8, EPB41L2, SPATA16, DCN, RGS3, RGS9, POM121L4P, RIF1, ERG, USP12, RHBDD1, DMRT2, ZC3H12C, MXRA5, ITGB1, ALDH5A1, CLYBL, VSTM4, MUC7,
SFRP2, TUT4, SLC45A1, CNGB3, PCDH15, ANP32B, RASGRP4, SHISA9, DIAPH3, ASS1P10, PSKH2, IL33R, PFKP, C16orf78, ABL2, POLR3G, TLL1, SMIM21, NOX3, POM121L12, KLHL1, BMAL1, PLXNC1, LCT, ANKRD6,
SAMTOR, DENND4B, PHLDA2, HBE1, PKD2, TASP1, ZNF366, LMNB1, ZP2, CLPB, ROR1, SH2D3C, SPECC1, CARD8, RHBG, POU3F4, IRF2BPL, SPTLC1, UBR3, GABRG1, NELL1, ENHO, ISX, ANXA2, PMS1,
LINC00587, KRT8P11, DDX59, DNAH5, UCHL5, SGIP1, ZNF644, CREB5, LPL, RANBP17, ODAPH, R3HDM1, GALM, TRAF3, RBFOX2, ANK1, CENPF, DHX35, TENM2, SNTG1, CAND1, OVCH2, MYO1D, BMP6, PRDM15,
COLQ, ENTREP1, ENTREP2, GPR101, RNF6, LRRC63, CRH, KCNE3, ZNF320, ZFAT, MKI67, LINC01465, PCDH1, CTTNBP2, BRMS1L, PLEKHG7, TMEM63C, GIMAP5, PLD5, PALD1, ASB13, SIGLEC6, NT5DC3, TYRP1, CD300C,
SLC15A5, KCNJ3, OSBPL8, ERMP1, ATXN1, KCNB2, MIR29B2CHG, SEC23A, LNX2, PDIA4, HOMER1, UQCRFS1, TENT5A, PRMT3, CCNJL, SLC16A10, E2F7, SIK3, SIGLECL1, SACK1B, SQOR, MAP3K7CL, BTN3A3, SUCLA2, RIT2,
RNF157, LINC00596, MED13L, ZRANB3, PTGFRN, ACHE, PTPRF, SLC25A10, IRF4, SERTAD2, CCNG1, PAK2, RPS26P6, SACS, DEPDC1, ZNF28, MYOF, CNOT2, GNPDA2, RASAL2, GKN1, CCR5, CACNG2, DLC1, PTCHD3,
ST3GAL4, WIPF3, PTN, METTL6, ZNF350, CNTN3, SLC22A8, MRPS31, FASTKD2, SRP72, MAGI2, KDM4C, DOK5, PROX2, KLHDC7A, SLC2A9, AMY1A, TCERG1L, CADM1, SATB2, PHF11, PTPDC1, HBG2, CLDN14, OPRM1,
KIF13A, YIPF1, PTH1R, PDE4B, SUCLG2, PRKAR2B, GPATCH2, NKAIN3, PCNX1, PACRG, ADAM12, IL25, RAPGEF6, WDR11, CCDC171, CDH22, CDH23, RGS6, CD28, FBN1, NID2, F13B, LINC03041, NTN4, YWHAG,
LRRC9, LRRC1, GADD45G, CFAP44, PRDM5, POLN, AUH, IL19, SORCS1, ERCC4, KXD1, POLR3B, TMEM64, TMEM61, CAMK2G, FHDC1, RNFT1, MFHAS1, HSPA13, LINC02907, ADGRA1, ARNT2, HDAC4, ERICH5, IGFBP3,
KCNK1, GNA15, GFI1B, ATP6V0A4, KLHL27, HTR2A, MET, OR3A2, GRIA3, CLK3, GMDS, PIP4K2A, TBCK, IRF2BP2, SMOX, RERGL, ITPKB, SULT1C3, FAN1, GALNT13, GABRG2, GRIK1, USH2A, NTNG1, TSC1,
NMRK2, SIAE, WRN, NUMB, IQSEC3, TOGARAM2, SGCG, IQCB1, PLXNA2, MAP2K6, SP4, HMG20A, TMC7, CHD4, TBATA, GNAS, S100A6, PHEX, CAAP1, PCGF3, PCGF5, DTNB, BACH1, KCNIP4, ARRDC3,
EEF1E1, ROBO2, SUSD1, TNFAIP3, MFAP3, PAX5, PAX2, TIAM1, RCHY1, PKMYT1, BICDL1, PDZD8, PPP1R18, ATXN3, NCF4, TTC39B, ATXN7L2, LYST, TMEM244, HSP90AA4P, DYRK1A, PI16, MS4A4E, SLC6A1, DNAJC5B,
TUT7, GRHL3, GCLC, SDHAF3, CD274, EIF2AK4, KLHL32, LINC00595, CPNE7, PTTG1, MIER1, CAPN10, IL1RAPL2, BIK, ERVFRD-1, FAM124A, AASS, KCNG4, NUBPL, AXDND1, TRHDE, FARP1, STXBP6, FAM174A, COL23A1,
APOBEC4, ZNF253, GSN, ST3GAL1, HIVEP2, ARHGAP12, SFPQ, TOX2, UBE2E3, CLVS1, COL13A1, CCND2, VSIR, RPN2, SLC48A1, PAPOLG, ZMYM4, TRPC5, LCE3C, ZNF521, BCL11A, GPX3, OTOG, BMPR1B, TCOF1,
IGF2R, CPEB4, SEZ6L, CAMKK1, ALPP, RAB3GAP1, VPS13A, SLC17A2, SYT1, SYT4, MIR3667HG, SFTA2, LAMB1, LHPP, FAM149A, ACTN1, ZFHX4, IFITM8P, SEL1L3, FAT1, COL27A1, LHX8, NCOA2, GARRE1, PIH2,
EPHA7, KCNA10, RAN, MAOA, SCN9A, SPEF1, PEX5L, MAP7, NOAZFP, MAD2L1, KIAA1217, MRPL14, CHSY3, ZDHHC21, ZDHHC23, SOD3, DAB1, TLR10, SUCNR1, PEBP4, CDH13, OR4A15, RPL9, DNAJC13, NRM,
EVX1, SALL3, IGHV2-70, HSPA14, NBPF22P, CACNA2D1, OR10J1, MYO3B, TRERF1, FYCO1, VIL1, FOXP2, C10orf126, ME2, SMYD3, HIP1, SLTM, LRATD1, MGST3, RELCH, RUFY2, TBC1D23, AK9, SLC7A2, DCSTAMP,
MGAT5, KIF26B, CTNND2, SEZ6L2, FGF12, SLCO5A1, CD82, KIAA0825, SLC71A2, FHIT, FOXO3, TEX36, HMGB1, EIF3H, GRIK4, INPP5D, MED12L, KCTD8, NEDD4L, BPTF, GCSAML, UCHL3, ZNF407, DKK2, CACNG3,
OFCC1, STAG2, GIT2, OR52K3P, POLR1D, EN1, FAM81A, MAST4, TNFSF4, TCEAL2, FBXL17, CIART, LMBRD2, FN1, TRUB2, SLC44A3, SLC35B3, NUDT12, PHYHIPL, CR2, MYRFL, RPS6KA4, SH3RF1, TGFBRAP1, BRINP3,
ARSB, SPINDOC, MRE11, SNTB1, MUSK, PEX14, PSMC1, CLSTN2, SAP30L, ZNF805, CCDC69, SGPP2, TRIQK, PKD1L3, TMTC1, ZNF664, GFRA2, NXPH1, PRMT6, PRICKLE2, EMSY, COQ8A, SCG5, HMGXB3, ARID3B,
LY86, RAD23B, RIT1, HLX, CFHR2, NTRK3, ST8SIA3, MICAL3, CPNE4, ZDHHC19, ELAVL2, MPRIP, MLLT3, SYNJ2, PTPRH, IFIT1, STAC, PRKN, DSG1, AGL, AGA, CBLN2, NR1I2, ZIC5, DNASE2B,
ZNF577, ADGRG1, SCN7A, SEMA3D, PABPC1, CPAMD8, THOC1, PPM1K, RPL10AP3, FMR1NB, SMC2, SEM1P1, TBC1D7, EMILIN2, ASB3, DLST, ATRIP, OR51E2, CAPN9, BCL11B, PARVA, LINGO1, BTBD1, VCAN, GNGT1,
CAVIN1, ITGA2, PDSS2, PITPNC1, RNGTT, PC, EDC4, IDI2, IGLL1, NT5C1A, VAV2, SI, BASP1, CHST11, RASL11A, SLC17A8, LINC00523, TRAK1, CWH43, CDRT4, ADARB2, CPVL, PCDH17, IL1B, NBAS,
APBB2, WDR7, COMMD10, NPFFR1, ZNF544, LRRIQ3, HDGFL1, DCLK1, MXI1, SPANXN3, GLRX5, SYNE1, STK11, SV2C, CLIC5, CH25H, EREG, ARHGAP26, SCAF11, MARCKS, ALDH18A1, MRPS22, CMTM8, ARFGEF3, IL12B,
EIF4E3, TIGAR, SEC11C, OMA1, CDH8, SEMA7A, WT1-AS, GHR, FSTL4, FGF14, NOS1, CD80, REEP5, TRAM1L1, GATAD2B, MAVS, POPDC1-AS1, SVIL, SLC19A3, IL32, SOX30, KLHL29, POPDC3, MICU3, STK32C,
ADAMTS14, GALNT17, METTL15, GRM7, CYP4B1, SETD7, EXOC4, SHOC1, SLC10A6, KIAA0087, NMUR2, PPRC1, ATP5MC3, ETV3, GRP, TMC2, PBX3, TSHZ2, MPZ, CRYGC, SHH, TIMMDC1, TASOR2, CCDC33, HYCC1,
DCP1B, BACH2, ATF6, PARM1, TRA2B, GADL1, SEMA5A, ZNF239, CC2D2A, MORN2, BCL7C, KSR2, YLPM1, CACNA1I, CACNA1C, RNF43, LMO2, RIPOR2, NME9, CCDC68, PDZD7, TCF7L1, CNTNAP4, CDNF, GPR156,
KPNB1, LINC01559, SEMA6D, SEMA6A, SCN2A, ROBO1, NYAP2, CYB5R2, AACS, ENPP2, MCF2L, IGFBPL1, MYT1L, PHRF1, P2RY2, KRTDAP, PTEN, SECTM1, PXDNL, SAXO1, WSCD2, RPS14, FIG4, INO80D, MTMR4,
LINC02872, CDK1, PRKCE, PHLPP2, RUNX1, NAV1, SEMA3A, SASH1, MPPED2, ARPC2, SAMD12, THSD7A, POU2F3, GATA3, BAALC, RAB30, HSP90AA6P, TMPRSS9, CHUK, MIPEP, ELOVL6, DIP2C, PRPSAP2, SUCLG1, SLC7A11,
DLGAP2, LPCAT3, PPP3CC, ENO4, SORBS3, CNR1, CFAP418, C8orf34, CALCOCO1, HSD11B1, GTF2H1, CTSH, NLGN1, IGSF5, HERC1, HERC5, LRP2, CALR3, UTS2B, BMPER, SLC45A4, LIN7A, SAFB2, CTC1, HPSE2,
SLC35C1, ST6GAL2, STUM, CNTLN, PARD3, HNRNPA1P4, MBP, MAP3K13, CRTAC1, ABT1, KCNS1, RAD51AP2, CTNNA3, EDN2, SMAD6, CSF2RB, DUSP23, MBOAT2, RNF19A, NGF, HS3ST4, TBPL2, CPO, NGFR, PLA2G4A,
RORB, FAM234B, QSOX1, DNAJC21, FZD8, DISC1, FUT8, NPAS3, COL22A1, NAPRT, TRPM8, GALNT14, NCAM1, MYCBPAP, SLC28A1, ZNF311, ADRA1A, GABRG3, SLC35E1, TCF12, NRG3, PLS1, IRX6, OR7E85P, EYA4,
FAT4, GRM8, HOXB3, SHKBP1, MAST2, C1orf174, PITRM1, DGKD, EXOC5, ZNF804B, POFUT4, RXRG, ABCA1, SURF6, THSD4, RNF114, RASSF8, ZFYVE28, CDK14, DDX21, KCNIP1, C9orf152, USP53, PCDH9, INA,
HERPUD1, HAS2, RGL1, FGFR2, ACP7, XKR9, SPMIP7, PPTC7, OLIG2, MARCHF1, FREM1, VSTM2B, OPRD1, C8orf48, UNC13B, CNTNAP2, PDIA5, DACH1, CCRL2, WHRN, CD276, SPAM1, SLC26A4, SCGN, USP25,
ADAMTS2, SEPTIN9, ALDH4A1, MMS22L, CYB5R5, MAL2, SIX1, ZMAT4, AAK1, PLEKHO2, ZDBF2, SLC35D2, TFPI, ZBTB16, KCNG2, HCN1, ACP5, CCDC92, DPP10, TLR1, PCBP3, S100B, GLI3, PPM1L, AP3B1,
RPL14P1, RBMS1, WNT9B, METTL4, POP1, CNTN1, CNTN6, CRYBG1, LPIN2, TBC1D32, MTF1, MYH9, VGLL4, GRAMD2B, FBXO11, NOTCH1, CHRNA3, FAM135B, SORCS2, TMEM135, ACOD1, PABPC4L, PLAU, NPAT, CIDEA,
TPK1, SCAND3, GALNT15, GSTO2, PADI2, ZFAND6, RASSF2, PARD6B, IL17RD, GPR137B, TRPC6, KIAA1671, C3orf52, CD2, FRMD3, ATP9A, PTPRR, ARGLU1, ULBP3, PRSS16, TLR6, CIBAR2, PHTF1, SYT10, TSPAN5,
OR9G1, CEP162
